GO term: regulation of D-glucose import across plasma membrane
Species: Mus musculus
Database: Gene Ontology annotations
Description: Any process that modulates the frequency, rate or extent of the import of the hexose monosaccharide glucose into a cell.
Identifier: GO:0046324
Synonyms: regulation of glucose import; regulation of glucose uptake
Parent terms: is a regulation of D-glucose transmembrane transport
Regulates: regulates D-glucose import across plasma membrane
Child terms with annotated genes: negative regulation of D-glucose import across plasma membrane (23); positive regulation of D-glucose import across plasma membrane (46)
Aspect: biological process
Evidence codes: IDA direct assay; IEA electronic annotation; IMP mutant phenotype; ISO sequence orthology

Genes annotated directly (7):
- Aspscr1 (ASPSCR1 tether for SLC2A4, UBX domain containing): acts upstream of or within, IDA PMID:14562105
- Rps6kb1 (ribosomal protein S6 kinase B1): involved in, ISO
- Hk2 (hexokinase 2): acts upstream of or within, IMP (regulates D-glucose import across plasma membrane) PMID:17639019
- Appl1 (adaptor protein, phosphotyrosine interaction, PH domain and leucine zipper containing 1): involved in, IEA; ISO
- Rtn2 (reticulon 2 (Z-band associated protein)): acts upstream of or within, IMP (regulates D-glucose import across plasma membrane) PMID:19720795
- C1qtnf12 (C1q and tumor necrosis factor related 12): involved in, IDA PMID:21849507; IDA PMID:22275362
- Slc25a27 (solute carrier family 25, member 27): involved in, ISO; IEA

Further genes annotated to more specific terms (66):
- Ace (angiotensin I converting enzyme)
- Adipoq (adiponectin, C1Q and collagen domain containing)
- Adipor2 (adiponectin receptor 2)
- Ahi1 (Abelson helper integration site 1)
- Akt1 (Akt serine/threonine kinase 1)
- Akt2 (Akt serine/threonine kinase 2)
- Appl2 (adaptor protein, phosphotyrosine interaction, PH domain and leucine zipper containing 2)
- C1qtnf2 (C1q and tumor necrosis factor related protein 2)
- C2cd5 (C2 calcium-dependent domain containing 5)
- Capn10 (calpain 10)
- Cartpt (CART prepropeptide)
- Cers1 (ceramide synthase 1)
- Crebl2 (cAMP responsive element binding protein-like 2)
- Enpp1 (ectonucleotide pyrophosphatase/phosphodiesterase 1)
- Erbb3 (erb-b2 receptor tyrosine kinase 3)
- Erbb4 (erb-b2 receptor tyrosine kinase 4)
- Erfe (erythroferrone)
- Esr1 (estrogen receptor 1 (alpha))
- Fgf15 (fibroblast growth factor 15)
- Fgf21 (fibroblast growth factor 21)
- Gpc3 (glypican 3)
- Grb10 (growth factor receptor bound protein 10)
- Grk2 (G protein-coupled receptor kinase 2)
- Gsk3a (glycogen synthase kinase 3 alpha)
- Igf1 (insulin-like growth factor 1)
- Ins1 (insulin I)
- Ins2 (insulin II)
- Insr (insulin receptor)
- Irs1 (insulin receptor substrate 1)
- Irs2 (insulin receptor substrate 2)
- Itln1 (intelectin 1 (galactofuranose binding))
- Itlnb (intelectin b)
- Klf15 (Kruppel-like transcription factor 15)
- Lep (leptin)
- Lmbrd1 (LMBR1 domain containing 1)
- Mapk14 (mitogen-activated protein kinase 14)
- Mef2a (myocyte enhancer factor 2A)
- Mfn2 (mitofusin 2)
- Myc (Myc proto-oncogene, bHLH transcription factor)
- Nfe2l2 (nuclear factor, erythroid derived 2, like 2)
- Ocln (occludin)
- Oga (O-GlcNAcase)
- Opn3 (opsin 3)
- Osbpl8 (oxysterol binding protein-like 8)
- Ostn (osteocrin)
- Pea15a (proliferation and apoptosis adaptor protein 15A)
- Pid1 (phosphotyrosine interaction domain containing 1)
- Pou4f2 (POU domain, class 4, transcription factor 2)
- Prkca (protein kinase C, alpha)
- Prkcd (protein kinase C, delta)
- Prkci (protein kinase C, iota)
- Pth (parathyroid hormone)
- Ptpn11 (protein tyrosine phosphatase, non-receptor type 11)
- Rap1a (Rap1a member of RAS oncogene family)
- Rasa1 (RAS p21 protein activator 1)
- Repin1 (replication initiator 1)
- Rhoq (ras homolog family member Q)
- Rnasel (ribonuclease L (2', 5'-oligoisoadenylate synthetase-dependent))
- Sh2b2 (SH2B adaptor protein 2)
- Sirt6 (sirtuin 6)
- Slc1a2 (solute carrier family 1 (glial high affinity glutamate transporter), member 2)
- Sorbs1 (sorbin and SH3 domain containing 1)
- Stxbp3 (syntaxin binding protein 3)
- Tert (telomerase reverse transcriptase)
- Tnf (tumor necrosis factor)
- Upk3b (uroplakin 3B)
